PCDHGB6 (Homo sapiens): relations recorded in curated interaction databases

PCDHGB6 interacts with OPA3 (BioGRID) [PMID 33961781]; PCDHA9 (BioGRID) [PMID 33961781]; PCDHB1 (BioGRID) [PMID 33961781]; PCDHGB2 (BioGRID) [PMID 33961781]; TRIM67 (BioGRID) [PMID 36215168].